PD226325
Homo sapiens, Probes & Drugs

Targets (9):
- ALDH1A1 (aldehyde dehydrogenase 1 family member A1): biochemical pActivity 5.35
- DDIT3 (DNA damage inducible transcript 3): biochemical pActivity 5.33
- FBXO3 (F-box protein 3): biochemical pActivity 6.25
- HSF1 (heat shock transcription factor 1): cellular pActivity 5.32
- HTT (huntingtin): biochemical pActivity 4.45
- MAPT (microtubule associated protein tau): biochemical pActivity 4.9
- NPSR1 (neuropeptide S receptor 1): biochemical pActivity 4.9
- RORC (RAR related orphan receptor C): biochemical pActivity 5.3
- TGR: biochemical pActivity 5.25
